Organism: Drosophila melanogaster
Source: Alliance of Genome Resources disease annotations
Evidence codes: IEA electronic annotation

Associated genes (2):
- rempA (reduced mechanoreceptor potential A): implicated via orthology, IEA based on IFT140 (Hsa)
- CG42366 (uncharacterized protein): implicated via orthology, IEA based on CILK1 (Hsa)

Further genes annotated to more specific terms (4):
Oseg1, Oseg4, IFT43, Oseg6

Disease: cranioectodermal dysplasia
A syndrome that is characterized by characterized by sagittal craniosynostosis and facial, ectodermal, and skeletal anomalies.
Identifier: DOID:0050577
Synonyms: Levin syndrome; Sensenbrenner syndrome
Parent terms: is a autosomal recessive disease; is a ectodermal dysplasia; is a craniosynostosis
Child terms with annotated genes: cranioectodermal dysplasia 1 (1); cranioectodermal dysplasia 2 (1); cranioectodermal dysplasia 3 (1); cranioectodermal dysplasia 4 (1)
